Organism: Mus musculus
Source: miEAA, NPInter mature

microRNAs (5):
mmu-miR-290a-5p, mmu-miR-292a-5p, mmu-miR-293-5p, mmu-miR-335-5p, mmu-miR-452-3p

microRNA set: Syt1
